Organism: Saccharomyces cerevisiae S288C
Source: Alliance of Genome Resources disease annotations
Evidence codes: IEA electronic annotation

Associated genes (1):
- CDC25 (Ras family guanine nucleotide exchange factor CDC25): implicated via orthology, IEA based on SOS1 (Hsa)

Disease: gingival fibromatosis
A gingival overgrowth characterized by benign, slowly progressive, nonhemorrhagic, fibrous enlargement of the oral masticatory mucosa.
Identifier: DOID:0060466
Synonyms: fibromatosis gingivae; gingival fibromatoses; hereditary gingival fibromatosis; hereditary gingival hyperplasia
Parent terms: is a gingival overgrowth; is a Mouth Abnormalities
Child terms with annotated genes: gingival fibromatosis 1 (1)
